CNR1 (Homo sapiens): relations recorded in curated interaction databases

CNR1 interacts with ADORA2A (IntAct/BioGRID) [PMID 17356572, 23296780, 28102227]; ADRB2 (IntAct) [PMID 20590567]; APEX1 (BIND) [PMID 15674341]; ATF2 (BIND) [PMID 15546613]; BECN2 (BioGRID) [PMID 23954414]; CALN1 (IntAct) [PMID 30073165]; CNR2 (IntAct) [PMID 28843453, 29870711]; CTNNB1 (BIND) [PMID 15735679]; CTSB (BIND) [PMID 1868826]; DDX5 (BIND) [PMID 15660129]; DRD2 (IntAct) [PMID 23296780, 28734930]; E2F1 (BIND) [PMID 11799066, 11799067]; E2F4 (BIND) [PMID 11799066, 11799067, 15525513, 15782160]; EP300 (BIND) [PMID 11314031]; GNA15 (HPRD) [PMID 12095632]; GNAI1 (IntAct/BioGRID/HPRD) [PMID 11168387, 28734930]; GNAI2 (BioGRID/HPRD) [PMID 11168387]; GNAI3 (BioGRID/HPRD) [PMID 11168387]; GNAS (IntAct) [PMID 28734930]; H4C1 (BIND) [PMID 15688035]; H4C11 (BIND) [PMID 15688035]; H4C12 (BIND) [PMID 15688035]; H4C13 (BIND) [PMID 15688035]; H4C14 (BIND) [PMID 15688035]; H4C15 (BIND) [PMID 15688035].
CNR1 interacts with H4C16 (BIND) [PMID 15688035]; H4C2 (BIND) [PMID 15688035]; H4C3 (BIND) [PMID 15688035]; H4C4 (BIND) [PMID 15688035]; H4C5 (BIND) [PMID 15688035]; H4C6 (BIND) [PMID 15688035]; H4C8 (BIND) [PMID 15688035]; H4C9 (BIND) [PMID 15688035]; HCRT (IntAct) [PMID 17015451]; HCRTR1 (HPRD) [PMID 12690115]; HDAC1 (BIND) [PMID 15674334]; HTR2A (IntAct/DIP) [PMID 26158621]; JUN (BIND) [PMID 15546613]; KDM5A (BIND) [PMID 15949438]; MAPT (IntAct) [PMID 35063084]; MED1 (BIND) [PMID 15989967]; MED21 (BIND) [PMID 15989967]; MET (HPRD) [PMID 11894096]; MITF (BIND) [PMID 15716956]; MYC (BIND) [PMID 15856024]; NCS1 (IntAct) [PMID 30073165]; NSRP1 (BioGRID) [PMID 26475744]; PAX3 (BIND) [PMID 15688035]; POLR2A (BIND) [PMID 15899964]; POLRMT (BIND) [PMID 16079853].
CNR1 interacts with RAP1GAP (BioGRID) [PMID 15657046]; RB1 (BIND) [PMID 15716956, 15949438]; RBL2 (BIND) [PMID 15525513, 15949438]; RHOBTB1 (BIND) [PMID 15949438]; SMARCA4 (BIND) [PMID 15780937]; SP1 (BIND) [PMID 11314031, 15674334]; SP3 (BIND) [PMID 11314031]; SSTR5 (BioGRID) [PMID 27984180]; TAF1 (BIND) [PMID 15899964]; TAF4B (BIND) [PMID 15601843]; TP53 (BIND) [PMID 15660129, 15674334, 15856012, 15989967, 16009130]; TP63 (BIND) [PMID 15856012]; TP73 (BIND) [PMID 15856012, 15893728]; ZBTB17 (BIND) [PMID 15856024, 16142238].